Gene list: TG(18:2(9Z,12Z)/18:4(6Z,9Z,12Z,15Z)/18:3(6Z,9Z,12Z))
Species: Homo sapiens
Database: Harmonizome dataset HMDB Metabolites of Enzymes
Link: http://www.hmdb.ca/metabolites/HMDB52757
Set type: metabolite
Association: protein-metabolite associations by manual literature curation
Measurement: association by literature curation

Genes (34):
APOA1, APOA4, APOA5, APOB, APOC3, APOE, CD36, CEL, CES1, CETP, CPT1A, CPT1B, CPT2, DGAT1, DGAT2, LIPA, LIPC, LIPE, LIPF, LIPG, LPL, MGLL, MOGAT1, MOGAT2, MOGAT3,
MTTP, P4HB, PLB1, PNLIP, PNLIPRP1, PNLIPRP2, PNPLA3, PNPLA4, SLC27A1
